# Low oxygen affinity alpha chain hemoglobin disease

Organism: Homo sapiens
Source: Orphanet rare diseases and associated genes

Associated genes (1):
- HBA2 (hemoglobin subunit alpha 2): disease-causing germline mutation(s), PMID:32411491 PMID:11134494

Identifier: ORPHA:715154
Parent terms: is a Low oxygen affinity hemoglobin disease
